Organism: Danio rerio
Source: FishEnrichr library GO Biological Process 2018
Set type: genes annotated to a Gene Ontology biological process

Genes (52):
kat6a, runx3, eif3ea, fscn1a, s1pr2, gnptab, tbx1, nog3, edaradd, edn1, polr1c, aldh1a2, dhrs9, polr1a, wnt4, lrp5, pitx2, sphk2, prdm5, smoc2, fgf20b, grhl3, nipbla, alcama, pak1,
kmt2d, wnt5b, meis1b, rit1, ece1, hcfc1b, fras1, crispld2, sar1b, pkn2, chd5, tinagl1, msx1b, cxcr4a, pthlhb, foxi1, phf8, nr1h3, auts2a, lbh, rad21a, smo, dlx2a, nipblb, wnt11,
dlx1a, polr1d

Set: mmachc
